# gephyrin clustering involved in postsynaptic density assembly

Organism: Gallus gallus
Source: Gene Ontology annotations
Aspect: biological process
Evidence codes: IBA biological aspect of ancestor; IEA electronic annotation

The clustering process in which gephyrin molecules are localized to distinct domains in the postsynaptic density as part of postsynaptic density assembly. Gephyrin is a component of the postsynaptic protein network of inhibitory synapses.

Genes annotated directly (3):
- NRXN1 (neurexin 1): involved in, IBA
- ZDHHC12 (zinc finger DHHC-type containing 12): involved in, IEA
- NRXN3 (neurexin 3): involved in, IBA

Identifier: GO:0097116
Parent terms: is a protein localization to synapse; part of postsynaptic density assembly
